Organism: Homo sapiens
Source: miEAA, GO Annotations indirect mature

microRNAs (5):
- hsa-miR-106b-5p
- hsa-miR-17-5p
- hsa-miR-21-5p
- hsa-miR-26b-5p
- hsa-miR-93-5p

microRNA set: metanephric cortex development (GO:0072214)
